Organism: Mus musculus
Source: Alliance of Genome Resources curated wild-type expression
Aspect: anatomical structure

Genes expressed here (12):
- Hoxd4 (homeobox D4): (TS19, RNA in situ) PMID:8625838
- Hoxb5 (homeobox B5): (TS19, RNA in situ) PMID:8625838
- Hoxb8 (homeobox B8): (TS19, RNA in situ) PMID:8625838
- Hoxb3 (homeobox B3): (TS19, RNA in situ) PMID:8625838
- Hoxa7 (homeobox A7): (TS19, RNA in situ) PMID:8625838
- Hoxa5 (homeobox A5): (TS20, RNA in situ) PMID:1976088; (TS20, RNA in situ) PMID:9603431; 1 more
- Hoxc5 (homeobox C5): (TS20, RNA in situ) PMID:1976088; (TS19, RNA in situ) PMID:8625838
- Pax1 (paired box 1): (TS20, RNA in situ) PMID:8625838
- Hoxb6 (homeobox B6): (TS19, RNA in situ) PMID:8104549; (TS19, RNA in situ) PMID:8625838
- Hoxc8 (homeobox C8): (TS21, RNA in situ) PMID:1723949; (TS19, RNA in situ) PMID:8625838; 1 more
- Hoxc6 (homeobox C6): (TS19, RNA in situ) PMID:8625838
- Hoxb4 (homeobox B4): (TS19, RNA in situ) PMID:8625838

Structure: T9 vertebral cartilage condensation
Identifier: EMAPA:19377
Parent terms: is a thoracic vertebral cartilage condensation
